small exoccipital bone
Mus musculus, Mouse Genome Informatics, Mammalian Phenotype annotations of single-gene genotypes

reduced size of the bone or region on the lateral sides of the great foremen of the skull, which often forms a part of the occipital in the adult, but is usually distinct in the young

Identifier: MP:0004445
Synonyms: decreased exoccipital bone size; reduced exoccipital bone size
Parent terms: is a abnormal exoccipital bone morphology

Genes whose perturbation gives this phenotype (5):
- Nkx3-2 (NK3 homeobox 2): Nkx3-2<tm1.1Tlu>/Nkx3-2<tm1.1Tlu> PMID:10572046; Nkx3-2<tm1Tlu>/Nkx3-2<tm1Tlu> PMID:10572046
- Psip1 (PC4 and SFRS1 interacting protein 1): Psip1<Gt(betageo)1Hgs>/Psip1<Gt(betageo)1Hgs> PMID:16980622
- Nedd4 (neural precursor cell expressed, developmentally down-regulated 4): Nedd4<Gt(XA209)Byg>/Nedd4<Gt(XA209)Byg> PMID:24080509
- Hhat (hedgehog acyltransferase): Hhat<Tg(TFAP2A-cre)1Will>/Hhat<Tg(TFAP2A-cre)1Will> PMID:23055936
- Foxc2 (forkhead box C2): Foxc2<tm1Blh>/Foxc2<tm1Blh> PMID:9106663
